Gene list: Galantamine
Species: Homo sapiens
Database: Harmonizome dataset DrugBank Drug Targets
Link: http://www.drugbank.ca/drugs/DB00674
Set type: drug
Association: protein-drug associations by manual literature curation
Measurement: association by literature curation

Genes (18):
- ACHE (acetylcholinesterase (Yt blood group))
- BCHE (butyrylcholinesterase)
- CHRNA1 (cholinergic receptor nicotinic alpha 1 subunit)
- CHRNA10 (cholinergic receptor nicotinic alpha 10 subunit)
- CHRNA2 (cholinergic receptor nicotinic alpha 2 subunit)
- CHRNA3 (cholinergic receptor nicotinic alpha 3 subunit)
- CHRNA4 (cholinergic receptor nicotinic alpha 4 subunit)
- CHRNA5 (cholinergic receptor nicotinic alpha 5 subunit)
- CHRNA6 (cholinergic receptor nicotinic alpha 6 subunit)
- CHRNA7 (cholinergic receptor nicotinic alpha 7 subunit)
- CHRNA9 (cholinergic receptor nicotinic alpha 9 subunit)
- CHRNB1 (cholinergic receptor nicotinic beta 1 subunit)
- CHRNB2 (cholinergic receptor nicotinic beta 2 subunit)
- CHRNB3 (cholinergic receptor nicotinic beta 3 subunit)
- CHRNB4 (cholinergic receptor nicotinic beta 4 subunit)
- CHRND (cholinergic receptor nicotinic delta subunit)
- CHRNE (cholinergic receptor nicotinic epsilon subunit)
- CHRNG (cholinergic receptor nicotinic gamma subunit)
